Organism: Homo sapiens
Source: Human Phenotype Ontology gene annotations
Further genes annotated only to more specific terms: 992

Genes with this phenotype in their diseases (2):
- RHBDF2 (rhomboid 5 homolog 2): Palmoplantar keratoderma-esophageal carcinoma syndrome (ORPHA:2198, frequent)
- ATP7A (ATPase copper transporting alpha): Occipital horn syndrome (ORPHA:198, frequent)

Phenotype: Abnormal esophagus physiology
Any physiological abnormality of the esophagus.
Identifier: HP:0025270
Synonyms: Abnormality of esophagus physiology; Abnormality of oesophagus physiology; Functional abnormality of the esophagus; Functional abnormality of the oesophagus
Parent terms: is a Functional abnormality of the gastrointestinal tract
Child terms with annotated genes: Dysphagia (611); Gastroesophageal reflux (541); Esophageal spasms (1); Ineffective esophageal peristalsis (20)
